GW829906X
Homo sapiens, DSigDB

Evidence: kinase inhibitor profiling, GSK panel

Targets (3):
- EGFR (epidermal growth factor receptor): 5.19% of control activity at 1uM; 12.4% of control activity at 1uM; 11.8% of control activity at 1uM
- PDGFRB (platelet derived growth factor receptor beta): 14.78% of control activity at 1uM
- YES1 (YES proto-oncogene 1, Src family tyrosine kinase): 8.23% of control activity at 1uM
